Mitotic tumor cell, Brain, Medulloblastoma
Mus musculus, CellMarker 2.0

Papers: Enhancing CDK4/6 inhibitor therapy for medulloblastoma using nanoparticle delivery and scRNA-seq-guided combination with sapanisertib. Science advances 2022 (PMID 35080986)
Tissue: Brain
Condition: Medulloblastoma

Marker genes (2):
- Barhl1 (BarH like homeobox 1): experiment (PMID 35080986)
- Ccnb1 (cyclin B1): experiment (PMID 35080986)
